Sinoatrial block
Homo sapiens, Human Phenotype Ontology gene annotations

Disturbance in the atrial activation that is caused by transient failure of impulse conduction from the sinoatrial node to the cardiac atria.

Identifier: HP:0012723
Parent terms: is a Abnormal electrophysiology of sinoatrial node origin; is a Heart block

Genes with this phenotype in their diseases (3):
- GNB2 (G protein subunit beta 2): sick sinus syndrome 4 (OMIM:619464, 1/11)
- POPDC2 (popeye domain cAMP effector 2): Cardiac Conduction Disease with or without Dilated Cardiomyopathy 2 (OMIM:621367, 2/4)
- LMNA (lamin A/C): Familial dilated cardiomyopathy with conduction defect due to LMNA mutation (ORPHA:300751, occasional)
